Organism: Homo sapiens
Source: miEAA, GO Annotations indirect mature

microRNAs (588):
hsa-miR-1301-3p, hsa-miR-548t-5p, hsa-miR-6875-3p, hsa-miR-93-5p, hsa-miR-3150b-3p, hsa-miR-548x-3p, hsa-let-7f-5p, hsa-miR-4667-3p, hsa-miR-483-3p, hsa-miR-514a-5p, hsa-miR-26a-5p, hsa-miR-4306, hsa-miR-548b-5p, hsa-miR-223-5p, hsa-miR-4731-5p, hsa-miR-548aj-3p, hsa-miR-4646-3p, hsa-miR-142-3p, hsa-miR-4769-3p, hsa-miR-206, hsa-miR-3943, hsa-miR-5087, hsa-miR-6778-5p, hsa-miR-1299, hsa-miR-215-5p,
hsa-miR-550a-5p, hsa-miR-7153-3p, hsa-miR-4443, hsa-miR-17-5p, hsa-miR-4482-5p, hsa-miR-6796-5p, hsa-miR-3688-3p, hsa-miR-3160-5p, hsa-miR-106b-5p, hsa-miR-519e-5p, hsa-miR-4728-5p, hsa-miR-548h-5p, hsa-miR-3678-3p, hsa-miR-4659a-3p, hsa-miR-548l, hsa-miR-4312, hsa-miR-369-3p, hsa-miR-4648, hsa-miR-3529-5p, hsa-miR-6780a-5p, hsa-miR-30b-3p, hsa-miR-139-5p, hsa-miR-620, hsa-miR-22-3p, hsa-miR-877-5p,
hsa-miR-3689c, hsa-miR-1256, hsa-miR-218-2-3p, hsa-miR-548ak, hsa-miR-1277-5p, hsa-miR-6726-5p, hsa-miR-3692-5p, hsa-miR-4458, hsa-miR-4764-5p, hsa-miR-190a-5p, hsa-let-7e-5p, hsa-miR-670-5p, hsa-miR-502-5p, hsa-miR-4797-5p, hsa-miR-6864-3p, hsa-miR-8485, hsa-miR-6841-3p, hsa-miR-153-3p, hsa-miR-676-5p, hsa-let-7d-5p, hsa-miR-196b-5p, hsa-miR-1260b, hsa-miR-302e, hsa-miR-132-5p, hsa-miR-3190-5p,
hsa-miR-4749-3p, hsa-miR-6728-3p, hsa-miR-184, hsa-miR-623, hsa-miR-16-5p, hsa-miR-1273h-5p, hsa-miR-200b-3p, hsa-miR-6817-3p, hsa-miR-26b-5p, hsa-miR-4793-3p, hsa-miR-1293, hsa-miR-5193, hsa-miR-4265, hsa-miR-6736-3p, hsa-miR-1915-5p, hsa-miR-7847-3p, hsa-miR-5692c, hsa-miR-6729-5p, hsa-miR-208a-5p, hsa-miR-548ae-3p, hsa-miR-548o-3p, hsa-miR-1283, hsa-miR-142-5p, hsa-miR-3127-3p, hsa-miR-204-3p,
hsa-miR-1292-5p, hsa-miR-612, hsa-miR-1297, hsa-miR-548d-5p, hsa-miR-5196-3p, hsa-miR-548v, hsa-miR-5692b, hsa-miR-8059, hsa-miR-324-5p, hsa-miR-660-3p, hsa-miR-6733-3p, hsa-miR-548s, hsa-miR-3664-3p, hsa-miR-494-3p, hsa-miR-3927-3p, hsa-miR-4755-5p, hsa-miR-4693-5p, hsa-miR-510-5p, hsa-miR-98-5p, hsa-miR-4729, hsa-miR-3646, hsa-miR-5006-3p, hsa-miR-548o-5p, hsa-miR-615-5p, hsa-miR-1292-3p,
hsa-miR-197-3p, hsa-miR-3928-5p, hsa-let-7b-5p, hsa-miR-6771-3p, hsa-miR-6747-3p, hsa-miR-1294, hsa-miR-1237-3p, hsa-miR-4263, hsa-miR-5192, hsa-miR-6845-3p, hsa-miR-4486, hsa-miR-30a-3p, hsa-miR-4711-3p, hsa-miR-2053, hsa-miR-4659b-3p, hsa-miR-576-5p, hsa-miR-548y, hsa-miR-93-3p, hsa-miR-329-3p, hsa-miR-4279, hsa-miR-4288, hsa-miR-4772-5p, hsa-miR-3130-5p, hsa-miR-7-1-3p, hsa-miR-200c-3p,
hsa-miR-3606-5p, hsa-miR-4759, hsa-miR-145-5p, hsa-miR-656-3p, hsa-miR-374b-5p, hsa-miR-1260a, hsa-miR-6759-5p, hsa-miR-30a-5p, hsa-miR-21-5p, hsa-miR-520f-3p, hsa-miR-191-5p, hsa-miR-4735-3p, hsa-miR-122-5p, hsa-let-7i-5p, hsa-miR-4804-5p, hsa-miR-6507-3p, hsa-miR-8076, hsa-miR-4251, hsa-miR-888-5p, hsa-miR-613, hsa-miR-186-5p, hsa-miR-4650-3p, hsa-miR-3941, hsa-miR-4261, hsa-miR-5589-5p,
hsa-miR-3691-3p, hsa-miR-7158-3p, hsa-miR-7843-3p, hsa-miR-520c-3p, hsa-miR-8086, hsa-miR-324-3p, hsa-miR-3163, hsa-miR-548aq-3p, hsa-miR-520g-3p, hsa-miR-548k, hsa-miR-383-5p, hsa-miR-548a-5p, hsa-miR-130a-5p, hsa-miR-766-3p, hsa-miR-1909-5p, hsa-miR-6833-3p, hsa-miR-302a-3p, hsa-miR-6882-5p, hsa-miR-335-3p, hsa-miR-4760-5p, hsa-miR-374a-5p, hsa-miR-4300, hsa-miR-4531, hsa-miR-7977, hsa-miR-520d-3p,
hsa-miR-6134, hsa-miR-6785-5p, hsa-miR-4470, hsa-miR-4735-5p, hsa-miR-6796-3p, hsa-miR-6832-3p, hsa-miR-3675-3p, hsa-miR-124-3p, hsa-miR-4762-3p, hsa-miR-1470, hsa-miR-4429, hsa-miR-548am-3p, hsa-miR-6755-3p, hsa-miR-6745, hsa-miR-7-2-3p, hsa-miR-508-5p, hsa-miR-218-5p, hsa-miR-615-3p, hsa-miR-551a, hsa-miR-1224-3p, hsa-miR-24-3p, hsa-miR-526b-3p, hsa-miR-6756-5p, hsa-miR-5688, hsa-miR-455-3p,
hsa-miR-6880-5p, hsa-miR-4727-3p, hsa-miR-4728-3p, hsa-miR-6086, hsa-miR-548ad-5p, hsa-miR-4680-5p, hsa-miR-412-3p, hsa-miR-545-3p, hsa-miR-559, hsa-miR-4644, hsa-miR-550b-2-5p, hsa-miR-4660, hsa-miR-6799-5p, hsa-miR-5582-5p, hsa-miR-4780, hsa-miR-7703, hsa-miR-1267, hsa-miR-558, hsa-miR-520b-3p, hsa-miR-603, hsa-miR-222-3p, hsa-miR-320d, hsa-miR-9-3p, hsa-miR-550a-3p, hsa-miR-7106-5p,
hsa-miR-384, hsa-miR-106a-5p, hsa-miR-4310, hsa-miR-518c-5p, hsa-miR-506-3p, hsa-miR-4282, hsa-miR-643, hsa-miR-135a-3p, hsa-miR-375-3p, hsa-miR-7161-3p, hsa-miR-5706, hsa-miR-1233-5p, hsa-miR-8054, hsa-miR-548j-5p, hsa-miR-484, hsa-miR-8069, hsa-miR-6839-5p, hsa-miR-4455, hsa-miR-29b-3p, hsa-miR-518f-3p, hsa-miR-3125, hsa-miR-3714, hsa-miR-6516-5p, hsa-miR-6766-5p, hsa-miR-935,
hsa-miR-3664-5p, hsa-miR-1197, hsa-miR-942-3p, hsa-miR-6851-5p, hsa-miR-320c, hsa-miR-548j-3p, hsa-miR-296-3p, hsa-miR-340-5p, hsa-miR-140-3p, hsa-miR-6804-5p, hsa-miR-548ae-5p, hsa-miR-583, hsa-miR-4322, hsa-miR-4323, hsa-miR-4296, hsa-miR-5571-5p, hsa-miR-6849-3p, hsa-miR-378j, hsa-miR-625-3p, hsa-miR-4723-3p, hsa-miR-204-5p, hsa-miR-516b-5p, hsa-miR-5680, hsa-miR-4768-3p, hsa-miR-3910,
hsa-miR-651-3p, hsa-miR-769-3p, hsa-miR-196a-3p, hsa-miR-4714-5p, hsa-miR-27b-3p, hsa-miR-552-5p, hsa-miR-449c-3p, hsa-miR-373-3p, hsa-miR-302c-3p, hsa-miR-4451, hsa-miR-920, hsa-miR-6860, hsa-miR-208b-5p, hsa-miR-214-5p, hsa-miR-199a-5p, hsa-miR-8061, hsa-miR-4316, hsa-miR-548n, hsa-miR-4646-5p, hsa-miR-302b-3p, hsa-miR-627-3p, hsa-miR-4695-5p, hsa-miR-96-5p, hsa-miR-548au-5p, hsa-miR-548bb-5p,
hsa-let-7g-5p, hsa-miR-550a-3-5p, hsa-miR-661, hsa-miR-342-3p, hsa-miR-155-5p, hsa-miR-5189-5p, hsa-miR-221-3p, hsa-miR-29c-3p, hsa-miR-3156-5p, hsa-miR-181a-2-3p, hsa-miR-4252, hsa-miR-513b-3p, hsa-miR-5695, hsa-miR-181a-5p, hsa-miR-4329, hsa-miR-6077, hsa-miR-214-3p, hsa-miR-504-3p, hsa-miR-503-5p, hsa-miR-520e-3p, hsa-miR-1912-3p, hsa-miR-1278, hsa-miR-875-3p, hsa-miR-646, hsa-miR-500a-3p,
hsa-miR-6754-3p, hsa-miR-759, hsa-miR-6805-3p, hsa-miR-5582-3p, hsa-miR-4500, hsa-miR-186-3p, hsa-miR-127-5p, hsa-miR-149-3p, hsa-miR-125a-3p, hsa-miR-2115-3p, hsa-miR-138-1-3p, hsa-miR-1323, hsa-miR-1285-3p, hsa-miR-6516-3p, hsa-miR-551b-3p, hsa-miR-1298-3p, hsa-miR-203b-5p, hsa-miR-4784, hsa-miR-3662, hsa-miR-194-3p, hsa-miR-202-3p, hsa-miR-372-3p, hsa-miR-377-5p, hsa-miR-3121-3p, hsa-miR-4793-5p,
hsa-miR-6811-3p, hsa-miR-6748-5p, hsa-miR-548i, hsa-miR-1226-3p, hsa-miR-4460, hsa-miR-6756-3p, hsa-miR-548ap-5p, hsa-miR-939-3p, hsa-miR-3612, hsa-miR-1193, hsa-miR-548av-5p, hsa-miR-7111-3p, hsa-miR-1295b-5p, hsa-miR-6818-5p, hsa-miR-548ay-5p, hsa-miR-3658, hsa-miR-302d-3p, hsa-miR-193b-3p, hsa-miR-3126-3p, hsa-miR-2392, hsa-miR-5590-5p, hsa-miR-4768-5p, hsa-miR-3194-3p, hsa-miR-23c, hsa-miR-3145-3p,
hsa-miR-584-5p, hsa-miR-18a-5p, hsa-miR-374c-5p, hsa-miR-1225-3p, hsa-miR-4786-3p, hsa-miR-339-5p, hsa-miR-23b-3p, hsa-miR-190a-3p, hsa-miR-650, hsa-miR-6873-3p, hsa-miR-362-3p, hsa-miR-1303, hsa-miR-3183, hsa-miR-1180-5p, hsa-miR-6071, hsa-miR-20a-5p, hsa-miR-203b-3p, hsa-miR-1-3p, hsa-miR-34a-5p, hsa-miR-100-5p, hsa-miR-7114-3p, hsa-miR-3116, hsa-miR-3973, hsa-let-7a-5p, hsa-miR-1273h-3p,
hsa-miR-5692a, hsa-miR-1468-5p, hsa-miR-6073, hsa-miR-632, hsa-miR-548ab, hsa-miR-298, hsa-miR-4537, hsa-miR-668-3p, hsa-miR-187-5p, hsa-miR-335-5p, hsa-miR-424-5p, hsa-miR-505-3p, hsa-miR-5690, hsa-miR-185-5p, hsa-miR-497-3p, hsa-miR-1255b-2-3p, hsa-miR-633, hsa-miR-27a-3p, hsa-miR-495-3p, hsa-miR-3187-5p, hsa-miR-1231, hsa-miR-127-3p, hsa-miR-20b-5p, hsa-miR-6806-3p, hsa-miR-8073,
hsa-miR-144-3p, hsa-miR-3926, hsa-miR-320a-3p, hsa-miR-210-3p, hsa-miR-140-5p, hsa-miR-4645-3p, hsa-miR-3689a-3p, hsa-miR-448, hsa-miR-6769b-3p, hsa-miR-4680-3p, hsa-miR-190b-5p, hsa-miR-7157-5p, hsa-miR-597-5p, hsa-miR-122b-5p, hsa-miR-5579-5p, hsa-miR-6871-5p, hsa-miR-892a, hsa-miR-6859-5p, hsa-miR-4303, hsa-miR-5589-3p, hsa-miR-196a-5p, hsa-miR-3192-3p, hsa-miR-7845-5p, hsa-miR-361-5p, hsa-miR-4790-3p,
hsa-miR-6514-3p, hsa-miR-18b-5p, hsa-miR-548c-5p, hsa-miR-4483, hsa-miR-20a-3p, hsa-miR-4649-5p, hsa-miR-125a-5p, hsa-miR-4654, hsa-miR-4433b-5p, hsa-miR-6720-5p, hsa-miR-379-5p, hsa-miR-320b, hsa-miR-551b-5p, hsa-miR-873-3p, hsa-miR-4786-5p, hsa-miR-653-5p, hsa-miR-4804-3p, hsa-miR-7110-3p, hsa-miR-607, hsa-miR-6831-3p, hsa-miR-1270, hsa-miR-548as-3p, hsa-miR-498-5p, hsa-miR-6727-3p, hsa-miR-4469,
hsa-miR-429, hsa-miR-4769-5p, hsa-miR-6128, hsa-miR-4436a, hsa-miR-4684-5p, hsa-miR-548as-5p, hsa-miR-6761-5p, hsa-miR-3916, hsa-miR-23a-3p, hsa-miR-548az-5p, hsa-let-7c-5p, hsa-miR-7-5p, hsa-miR-1271-3p, hsa-miR-519d-3p, hsa-miR-10a-5p, hsa-miR-648, hsa-miR-361-3p, hsa-miR-515-5p, hsa-miR-4782-5p, hsa-miR-4773, hsa-miR-3689b-3p, hsa-miR-221-5p, hsa-miR-5691, hsa-miR-6718-5p, hsa-miR-4433a-3p,
hsa-miR-3185, hsa-miR-6776-5p, hsa-miR-548c-3p, hsa-miR-4732-3p, hsa-miR-4720-3p, hsa-miR-192-5p, hsa-miR-5586-3p, hsa-miR-4424, hsa-miR-548b-3p, hsa-miR-6741-5p, hsa-miR-6512-3p, hsa-miR-6749-3p, hsa-miR-548am-5p, hsa-miR-6780b-3p, hsa-miR-3120-3p, hsa-miR-6830-5p, hsa-miR-5591-5p, hsa-miR-520a-3p, hsa-miR-6866-5p, hsa-miR-519d-5p, hsa-miR-6883-5p, hsa-miR-19b-3p, hsa-miR-3614-3p, hsa-miR-205-3p, hsa-miR-3934-3p,
hsa-miR-548aq-5p, hsa-miR-4694-3p, hsa-miR-125b-5p, hsa-miR-4465, hsa-miR-665, hsa-miR-744-5p, hsa-miR-4319, hsa-miR-655-3p, hsa-miR-15b-5p, hsa-miR-6779-5p, hsa-miR-4433a-5p, hsa-miR-4471, hsa-miR-3689d, hsa-miR-520h, hsa-miR-376a-5p, hsa-miR-590-3p, hsa-miR-873-5p, hsa-miR-3672, hsa-miR-200c-5p, hsa-miR-1296-5p, hsa-miR-769-5p, hsa-miR-29a-3p, hsa-miR-331-3p, hsa-miR-548ah-3p, hsa-miR-548ar-5p,
hsa-miR-211-5p, hsa-miR-548w, hsa-miR-5000-3p, hsa-miR-4722-3p, hsa-miR-106b-3p, hsa-miR-6499-3p, hsa-miR-877-3p, hsa-miR-30b-5p, hsa-miR-6831-5p, hsa-miR-4318, hsa-miR-6732-5p, hsa-miR-363-5p, hsa-miR-6769a-3p

microRNA set: endoplasmic reticulum unfolded protein response (GO:0030968)
